microRNA set: regulation of interleukin-8 production (GO:0032677)
Species: Mus musculus
Database: miEAA, GO Annotations indirect mature

microRNAs (22):
- mmu-miR-292a-5p
- mmu-miR-410-3p
- mmu-miR-466c-3p
- mmu-miR-339-5p
- mmu-miR-466l-5p
- mmu-miR-706
- mmu-miR-709
- mmu-miR-5098
- mmu-miR-1199-5p
- mmu-miR-344e-3p
- mmu-miR-466p-3p
- mmu-miR-876-5p
- mmu-miR-466b-3p
- mmu-miR-466d-5p
- mmu-miR-290a-5p
- mmu-miR-363-5p
- mmu-miR-466i-5p
- mmu-miR-298-5p
- mmu-miR-10b-5p
- mmu-miR-344d-3p
- mmu-miR-10a-5p
- mmu-miR-466k
